budding index: increased
Saccharomyces cerevisiae S288C, Saccharomyces Genome Database phenotype annotations

The percentage or fraction of budded cells in a population.

Child terms with annotated genes: budding index: increased (Calcofluor White) (1); budding index: increased (DH334) (1)

Genes whose perturbation gives this phenotype (71):
- ACM1 (Acm1p): null, homozygous diploid, large-scale survey PMID:12829295
- AFR1 (Afr1p): null, homozygous diploid, large-scale survey PMID:12829295
- AIM14 (putative metalloreductase): overexpression, classical genetics, cells continue to bud after 3 days in stationary phase PMID:22586098
- ARX1 (putative hydrolase): null, homozygous diploid, large-scale survey PMID:12829295
- ATG11 (autophagy protein ATG11): null, classical genetics, elevated temperature (37°C), significant increase in the proportion of large-budded cells compared to the wild type at 37°C; at 6 PMID:40173187
- BUB1 (protein kinase BUB1): null, homozygous diploid, large-scale survey PMID:12829295
- CDC25 (Ras family guanine nucleotide exchange factor CDC25): reduction of function, classical genetics PMID:16549685
- CLB2 (B-type cyclin CLB2): null, classical genetics PMID:1387566; null, homozygous diploid, large-scale survey PMID:12829295
- CLB5 (B-type cyclin CLB5): null, classical genetics PMID:1387626
- CTF4 (chromatin-binding protein CTF4): null, homozygous diploid, large-scale survey PMID:12829295
- CTF8 (Ctf8p): null, homozygous diploid, large-scale survey PMID:12829295
- CTR9 (Ctr9p): overexpression, classical genetics PMID:23234503; null, homozygous diploid, saturated glucose culture, increased budding percentage and decreased quantity of unbudded G1 phase cells PMID:23234503
- CWP1 (Cwp1p): null, homozygous diploid, large-scale survey PMID:12829295
- DCC1 (Dcc1p): null, homozygous diploid, large-scale survey PMID:12829295
- DCR2 (phosphoprotein phosphatase): overexpression, classical genetics, shortens the G1 phase of the cell cycle PMID:15590836
- DIT2 (putative cytochrome P450): null, homozygous diploid, large-scale survey PMID:12829295
- DOA4 (ubiquitin-specific protease DOA4): null, homozygous diploid, large-scale survey PMID:12829295
- DPB4 (DNA polymerase epsilon noncatalytic subunit): null, homozygous diploid, large-scale survey PMID:12829295
- ECM9 (Ecm9p): null, homozygous diploid, modest increase in budding index PMID:23234503
- ELM1 (serine/threonine protein kinase ELM1): null, homozygous diploid, large-scale survey PMID:12829295
- ESC2 (Esc2p): null, homozygous diploid, large-scale survey PMID:12829295
- FAT3 (Fat3p): null, homozygous diploid, large-scale survey PMID:12829295
- GID8 (glucose-induced degradation complex subunit GID8): overexpression, classical genetics, shortens the G1 phase of the cell cycle PMID:15590836
- GLD1 (Gld1p): null, homozygous diploid, large-scale survey PMID:12829295
- HXT11 (hexose transporter HXT11): overexpression, classical genetics, shortens the duration of G1 phase; normal doubling time PMID:15022016; overexpression, classical genetics PMID:15022016
- KAP123 (karyopherin KAP123): null, classical genetics, increase in the percentage of mononucleate, large-budded cells containing a single nucleus in the pr PMID:19761543
- KCC4 (serine/threonine protein kinase): null, classical genetics, approaching stationary phase, high proportion of budded cells as they approach and reach stationary phase PMID:12773812
- KIN1 (serine/threonine protein kinase KIN1): null, homozygous diploid, large-scale survey PMID:12829295
- KTR3 (mannosyltransferase KTR3): null, homozygous diploid, large-scale survey PMID:12829295
- LTV1 (ribosome biogenesis protein LTV1): null, homozygous diploid, large-scale survey PMID:12829295
- MBP1 (transcription factor MBP1): null, classical genetics, 5% increase in the proportion of budded cells PMID:15965243
- MCD4 (mannose-ethanolamine phosphotransferase MCD4): conditional, classical genetics, elevated temperature (37°C) PMID:9335583
- MEC1 (protein kinase MEC1): reduction of function, classical genetics, nutrient limitation PMID:17710147
- MIY2 (ubiquitinyl hydrolase 1): null, homozygous diploid, large-scale survey PMID:12829295
- MYO3 (myosin 3): null, homozygous diploid, large-scale survey PMID:12829295
- NOP56 (snoRNP complex protein NOP56): overexpression, classical genetics, shortens the duration of G1 phase; increases doubling time PMID:15022016; overexpression, classical genetics PMID:15022016
- PIR1 (beta-1,3-glucan linked protein): null, homozygous diploid, large-scale survey PMID:12829295
- PPE1 (phosphoprotein phosphatase methylesterase 1): overexpression, classical genetics, shortens the duration of G1 phase; normal doubling time PMID:15022016; overexpression, classical genetics PMID:15022016
- PRR1 (serine/threonine protein kinase PRR1): null, homozygous diploid, large-scale survey PMID:12829295
- PST1 (Pst1p): null, homozygous diploid, large-scale survey PMID:12829295
- RAD27 (multifunctional nuclease RAD27): null, homozygous diploid, large-scale survey PMID:12829295
- RAD53 (serine/threonine/tyrosine protein kinase RAD53): reduction of function, classical genetics, nutrient limitation PMID:17710147
- RFM1 (Rfm1p): null, homozygous diploid, large-scale survey PMID:12829295
- RGC1 (Rgc1p): null, homozygous diploid, large-scale survey PMID:12829295
- RGS2 (GTPase-activating protein RGS2): null, homozygous diploid, large-scale survey PMID:12829295
- RIM15 (protein kinase RIM15): null, classical genetics, nutrient limitation PMID:17710147
- RNR4 (ribonucleotide-diphosphate reductase subunit RNR4): null, classical genetics PMID:18273813
- ROM2 (Rho family guanine nucleotide exchange factor ROM2): null, homozygous diploid, increased budding percentage PMID:23234503
- RPT2 (proteasome regulatory particle base subunit RPT2): reduction of function, classical genetics PMID:9724628
- RPT5 (proteasome regulatory particle base subunit RPT5): reduction of function, classical genetics PMID:9724628
- RTT101 (cullin RTT101): null, classical genetics, increase in large budded cells from 25.5% in wt to 37.2% in the null PMID:12676951; null, homozygous diploid, large-scale survey PMID:12829295
- SFI1 (Sfi1p): conditional, classical genetics, elevated temperature (36°C), accumulation of large budded cells with 2C DNA content, consistent with mitotic delay due to spindle PMID:17392514
- SHE9 (She9p): null, homozygous diploid, large-scale survey PMID:12829295
- SNF11 (Snf11p): null, homozygous diploid, large-scale survey PMID:12829295
- SPA2 (Spa2p): null, classical genetics, proportion of budded cells increased relative to wildtype; 88% vs 74% PMID:2647769
- SPT4 (transcription elongation factor SPT4): null, classical genetics, elevated temperature (38°C), three-budded cell morphology; 36% PMID:8649393; unspecified, classical genetics, elevated temperature (38°C), three-budded cell morphology; 42% PMID:8649393
- SRL3 (DNA-binding protein SRL3): null, classical genetics, percentage of unbudded cells in asynchronous cultures decreased from 24.3% in wt cells to 18.9% in t PMID:28839131
- SUP35 (translation termination factor GTPase eRF3): conditional, classical genetics, elevated temperature (36°C), terminal arrest morphology; 64-74% dumb-bell shaped, post START, pre-replication arrest PMID:2841115
- SWC5 (Swc5p): null, homozygous diploid, large-scale survey PMID:12829295
- TCP1 (chaperonin-containing T-complex alpha subunit TCP1): conditional, classical genetics, reduced temperature (15°C), increase in large budded cells; one-half of the culture consists of large budded cells at 4 hours PMID:1901944
- VPS24 (ESCRT-III subunit protein VPS24): null, homozygous diploid, large-scale survey PMID:12829295
- VPS30 (beclin 1): null, homozygous diploid, large-scale survey PMID:12829295
- WHI2 (Whi2p): unspecified, classical genetics, stationary phase, budding index increased from 1.5% to 24%; cells are phase dark and have a final cell density twice t PMID:7001255
- XRS2 (Xrs2p): null, homozygous diploid, large-scale survey PMID:12829295
- YCF1 (ATP-binding cassette glutathione S-conjugate transporter YCF1): null, homozygous diploid, large-scale survey PMID:12829295
- YDR102C (uncharacterized protein): null, homozygous diploid, large-scale survey PMID:12829295
- YDR338C (uncharacterized protein): null, homozygous diploid, large-scale survey PMID:12829295
- YEA4 (Yea4p): null, homozygous diploid, large-scale survey PMID:12829295
- YGR107W: null, homozygous diploid, large-scale survey PMID:12829295
- YPL108W (uncharacterized protein): null, homozygous diploid, large-scale survey PMID:12829295
- YPL114W: null, homozygous diploid, large-scale survey PMID:12829295

Further genes annotated to more specific terms (1):
SIC1
